Curated Gene Ontology annotations of one organism
Evidence codes: ISS sequence or structural similarity

extracellular region (cellular component, GO:0005576)
- A7X4M1 (Waprin-Enh1): located in, ISS

venom-mediated disruption of cell wall in another organism (biological process, GO:0044278)
- A7X4M1: involved in, ISS

Organism: Pseudoferania polylepis
